Organism: Caenorhabditis elegans
Source: Gene Ontology annotations
Aspect: biological process
Evidence codes: ISS sequence or structural similarity

Genes annotated directly (1):
- best-1 (Bestrophin homolog 1): involved in, ISS

Further genes annotated to more specific terms (2):
- dgk-3 (putative diacylglycerol kinase 3)
- unc-43 (Calcium/calmodulin-dependent protein kinase II association-domain domain-containing protein;Calcium/calmodulin-dependent protein kinase type II)

GO term: regulation of synaptic plasticity
A process that modulates synaptic plasticity, the ability of synapses to change as circumstances require. They may alter function, such as increasing or decreasing their sensitivity, or they may increase or decrease in actual numbers.
Identifier: GO:0048167
Parent terms: is a modulation of chemical synaptic transmission; is a regulation of biological quality
Child terms with annotated genes: regulation of neuronal synaptic plasticity (2)
